progressive familial heart block type IA
Xenopus tropicalis, Alliance of Genome Resources disease annotations

A progressive familial heart block characterized by autosomal dominant inheritance of cardiac bundle branch disorder that may progress to complete heart block that has material basis in mutation in the SCN5A gene on chromosome 3p21.

Identifier: DOID:0111074
Synonyms: PCCD; PFHB1A; PFHBIA; PROGRESSIVE FAMILIAL HEART BLOCK, TYPE 1A
Parent terms: is a autosomal dominant disease; is a Bundle-Branch Block; is a Progressive Familial Heart Block Type I
Evidence codes: IEA electronic annotation

Associated genes (1):
- scn5a (sodium channel, voltage gated, type V alpha subunit): implicated via orthology, IEA based on SCN5A (Hsa), Scn5a (Mmu)
